# negative regulation of translation in response to stress

Organism: Homo sapiens
Source: Gene Ontology annotations
Aspect: biological process
Evidence codes: IDA direct assay; IEA electronic annotation

Any process that stops, prevents or reduces the rate of translation as a result of a stimulus indicating the organism is under stress.

Genes annotated directly (3):
- EIF2AK3 (eukaryotic translation initiation factor 2 alpha kinase 3): involved in, IEA
- ANG (angiogenin): involved in, IDA PMID:19332886; IDA PMID:20129916; IDA PMID:21855800; IDA PMID:27518564; 4 more
- RBM4 (RNA binding motif protein 4): involved in, IDA PMID:17284590

Further genes annotated to more specific terms (4):
- SESN2 (sestrin 2)
- DNAJC3 (DnaJ heat shock protein family (Hsp40) member C3)
- MAP3K20 (mitogen-activated protein kinase kinase kinase 20)
- PML (PML nuclear body scaffold)

Identifier: GO:0032055
Synonyms: down regulation of translation in response to stress; down-regulation of translation in response to stress; downregulation of translation in response to stress
Parent terms: is a negative regulation of translation; is a regulation of translation in response to stress
Child terms with annotated genes: regulation of translation in response to oxidative stress (1); negative regulation of translation in response to endoplasmic reticulum stress (3)
